Set: cNMP bd
Species: Homo sapiens
Database: Enrichr library Pfam InterPro Domains
Set type: genes whose proteins contain a domain or belong to a family
Resource: ftp://ftp.ebi.ac.uk/pub/databases/interpro/

Genes (30):
- CNBD1 (cyclic nucleotide binding domain containing 1)
- CNBD2 (cyclic nucleotide binding domain containing 2)
- CNGA1 (cyclic nucleotide gated channel subunit alpha 1)
- CNGA2 (cyclic nucleotide gated channel subunit alpha 2)
- CNGA3 (cyclic nucleotide gated channel subunit alpha 3)
- CNGB3 (cyclic nucleotide gated channel subunit beta 3)
- HCN2 (hyperpolarization activated cyclic nucleotide gated potassium and sodium channel 2)
- HCN3 (hyperpolarization activated cyclic nucleotide gated potassium channel 3)
- HCN4 (hyperpolarization activated cyclic nucleotide gated potassium channel 4)
- IPR000595
- KCNH1 (potassium voltage-gated channel subfamily H member 1)
- KCNH2 (potassium voltage-gated channel subfamily H member 2)
- KCNH3 (potassium voltage-gated channel subfamily H member 3)
- KCNH4 (potassium voltage-gated channel subfamily H member 4)
- KCNH5 (potassium voltage-gated channel subfamily H member 5)
- KCNH6 (potassium voltage-gated channel subfamily H member 6)
- KCNH7 (potassium voltage-gated channel subfamily H member 7)
- KCNH8 (potassium voltage-gated channel subfamily H member 8)
- PNPLA6 (patatin like domain 6, lysophospholipase)
- PNPLA7 (patatin like domain 7, lysophospholipase)
- PRKAR1A (protein kinase cAMP-dependent type I regulatory subunit alpha)
- PRKAR2A (protein kinase cAMP-dependent type II regulatory subunit alpha)
- PRKAR2B (protein kinase cAMP-dependent type II regulatory subunit beta)
- PRKG1 (protein kinase cGMP-dependent 1)
- PRKG2 (protein kinase cGMP-dependent 2)
- RAPGEF2 (Rap guanine nucleotide exchange factor 2)
- RAPGEF4 (Rap guanine nucleotide exchange factor 4)
- RAPGEF6 (Rap guanine nucleotide exchange factor 6)
- SLC9C1 (solute carrier family 9 member C1)
- SLC9C2 (solute carrier family 9 member C2 (putative))
